Gene list: IgM immunoglobulin complex, circulating
Species: Homo sapiens
Database: Harmonizome dataset GO Cellular Component Annotations 2023
Description: A polymer of five or six IgM core units each composed of two identical immunoglobulin heavy chains of the IgM isotype and two identical immunoglobulin light chains, held together by disulfide bonds; the individual IgM core units are held together via disulfide bonds with a single J chain polypeptide acting as a bridge between two of the polymeric units. Circulating IgM is present in the extracellular space, in mucosal areas or other tissues, or in the blood or lymph. (Gene Ontology, GO_0071754)
Link: http://amigo.geneontology.org/amigo/term/GO:0071754
Set type: cellular component
Association: gene-cellular component associations from curated gene annotations
Measurement: association by literature curation

Genes (3):
IGHM, IGKV3-20, JCHAIN
